Organism: Mus musculus
Source: MSigDB 2026.2.Mm, GO biological process

Members (20):
Mfsd10, Slc22a19, Slc22a4, Slc22a6, Slc22a7, Slco1a1, Slco1a4, Slco1a5, Slco1a6, Slco1a7, Slco1a8, Slco1b2, Slco1c1, Slco2a1, Slco2b1, Slco3a1, Slco4a1, Slco4c1, Slco5a1, Slco6c1

Set: GOBP_SODIUM_INDEPENDENT_ORGANIC_ANION_TRANSPORT
sodium-independent organic anion transport
Exact source: GO:0043252
